Organism: Homo sapiens
Source: GenCC gene-disease validity submissions

Genes (1):
- IDS (iduronate 2-sulfatase): supportive (x-linked, Orphanet)

Disease: mucopolysaccharidosis type 2, attenuated form
Identifier: MONDO:0016316
